TMEM200C (Homo sapiens): relations recorded in curated interaction databases

TMEM200C interacts with NEK4 (IntAct/BioGRID) [PMID 25798074]; RNF123 (BioGRID) [PMID 29676528]; VCP (BioGRID) [PMID 29599191].